MAPT
Homo sapiens, Enrichr library BioPlex 2017

Set type: proteins that physically interact with the named protein or belong to its complex
Resource: http://bioplex.hms.harvard.edu/

Genes (11):
ARMC1 CDCA8 DENR DGUOK DNAAF2 GNPNAT1 HAX1 HSPA8 NME2 NUFIP1 RRP7A
